GO term: acyl-CoA metabolic process
Species: Mus musculus
Database: Gene Ontology annotations
Description: The chemical reactions and pathways involving acyl-CoA, any derivative of coenzyme A in which the sulfhydryl group is in thiolester linkage with an acyl group.
Identifier: GO:0006637
Synonyms: acyl-CoA metabolism
Parent terms: is a nucleoside phosphate metabolic process; is a sulfur compound metabolic process; is a purine-containing compound metabolic process
Child terms with annotated genes: acetyl-CoA metabolic process (33); succinyl-CoA metabolic process (14); fatty-acyl-CoA metabolic process (32); L-methylmalonyl-CoA metabolic process (1); acyl-CoA biosynthetic process (35); benzoyl-CoA metabolic process (2); malonyl-CoA metabolic process (7)
Aspect: biological process
Evidence codes: IBA biological aspect of ancestor; IC inferred by curator; IDA direct assay; IEA electronic annotation; IMP mutant phenotype; ISO sequence orthology; ISS sequence or structural similarity; TAS traceable author statement

Genes annotated directly (24):
- Acadsb (acyl-Coenzyme A dehydrogenase, short/branched chain): acts upstream of or within, ISO
- Gcdh (glutaryl-Coenzyme A dehydrogenase): involved in, ISO; IEA
- Acot6 (acyl-CoA thioesterase 6): involved in, IEA; IBA
- Hnf4a (hepatic nuclear factor 4, alpha): involved in, ISO
- Acsm4 (acyl-CoA synthetase medium-chain family member 4): involved in, IBA; ISO; IEA
- Ehhadh (enoyl-Coenzyme A, hydratase/3-hydroxyacyl Coenzyme A dehydrogenase): acts upstream of or within, TAS PMID:10336479
- Gpat4 (glycerol-3-phosphate acyltransferase 4): involved in, IEA; ISO
- Acot5 (acyl-CoA thioesterase 5): involved in, IDA PMID:16940157; IEA; IBA
- Acot1 (acyl-CoA thioesterase 1): acts upstream of or within, TAS PMID:10567408 | involved in, IEA; IBA
- Acot8 (acyl-CoA thioesterase 8): acts upstream of or within, IDA PMID:11673457 | involved in, IEA; IBA; ISO
- Oxsm (3-oxoacyl-ACP synthase, mitochondrial): involved in, ISS; IEA; ISO
- Slc27a3 (solute carrier family 27 (fatty acid transporter), member 3): acts upstream of or within, IC (occurs in Leydig cell) PMID:15469937
- Acot10 (acyl-CoA thioesterase 10): acts upstream of or within, TAS PMID:10383425 | involved in, IBA
- Acnat2 (acyl-coenzyme A amino acid N-acyltransferase 2): involved in, IEA; IBA
- Acot12 (acyl-CoA thioesterase 12): involved in, ISO; IEA
- Gpam (glycerol-3-phosphate acyltransferase, mitochondrial): acts upstream of or within, IMP (occurs in liver) PMID:15878874
- Baat (bile acid-Coenzyme A: amino acid N-acyltransferase): involved in, IEA; IBA; ISO
- Acot2 (acyl-CoA thioesterase 2): acts upstream of or within, TAS PMID:10567408 | involved in, IEA; IBA; ISO
- Acot4 (acyl-CoA thioesterase 4): involved in, IDA PMID:16940157; IEA; ISO
- Acot3 (acyl-CoA thioesterase 3): involved in, IDA PMID:16940157; IEA; IBA
- Acnat1 (acyl-coenzyme A amino acid N-acyltransferase 1): involved in, IEA; IBA
- Hmgcl (3-hydroxy-3-methylglutaryl-Coenzyme A lyase): involved in, ISO
- Ces1d (carboxylesterase 1D): involved in, TAS PMID:10518925
- Acot9 (acyl-CoA thioesterase 9): involved in, IDA PMID:10383425; IBA

Genes annotated directly: involved in, IEA (4):
- Acaca (acetyl-Coenzyme A carboxylase alpha)
- Acacb (acetyl-Coenzyme A carboxylase beta)
- Acly (ATP citrate lyase)
- Mlycd (malonyl-CoA decarboxylase)

Genes annotated directly: involved in, IBA (6):
Acot11 Acot7 Acsm1 Acsm2 Acsm3 Acsm5

Further genes annotated to more specific terms (62):
Dgat2 Nudt8 Pmvk Nudt19 Acsl4 Csl Oxct2a Hmgcs2 Acaa2 Pcca Them5 Pdha2 Elovl6 Acsl1 Acat2 Acss1 Pdhb Dip2a Mvk Suclg1 Dld Glyat Vdac1 Abcd1 Sucla2
Hmgcs1 Acsl5 Nudt7 Far2 Dgat1 Bckdhb Acat1 Fasn Hmgcr Hsd17b4 Ppcs Elovl5 Mpc1 Mcee Pdha1 Suclg2 Mmut Acsl6 Acsl3 Dlat Far1 Gm4952 Nme1 Mpc2 Ogdh
Elovl7 Mvd Fitm2 Pdhx Dbt Bckdha Acss2 Elovl3 Cs Dlst Elovl4 Elovl1
